Organism: Mus musculus
Source: MSigDB 2026.2.Mm, GO biological process

Members (13):
- Cxcr2 (C-X-C motif chemokine receptor 2)
- Fgf1 (fibroblast growth factor 1)
- Gas6 (growth arrest specific 6)
- Igf1 (insulin-like growth factor 1)
- Itgb1bp1 (integrin beta 1 binding protein 1)
- Mt3 (metallothionein 3)
- Notch2 (notch 2)
- Nrg1 (neuregulin 1)
- Ppia (peptidylprolyl isomerase A)
- Prkcz (protein kinase C, zeta)
- Slc1a1 (solute carrier family 1 (neuronal/epithelial high affinity glutamate transporter, system Xag), member 1)
- Tcl1 (T cell lymphoma breakpoint 1)
- Tm9sf5 (transmembrane 9 superfamily member 5)

Gene set: GOBP_ACTIVATION_OF_PROTEIN_KINASE_B_ACTIVITY
activation of protein kinase B activity
Exact source: GO:0032148
